Organism: Homo sapiens
Source: Enrichr library Rare Diseases AutoRIF Gene Lists
Set type: genes associated with a disease
Resource: https://amp.pharm.mssm.edu/geneshot/

Genes (17):
PITX3, B3GLCT, FUCA1, POFUT2, FGFR2, FOXC1, NR2E1, HMGB1, FOXE3, INS, ADAMTS9, PAX6, CYP1B1, PITX2, THBS1, KATNAL1, ROR2

Gene set: Peters plus syndrome
